microRNA set: cell migration (GO:0016477) (part 2 of 2)
Species: Homo sapiens
Database: miEAA, GO Annotations indirect mature

microRNAs, continued:
hsa-miR-15b-3p, hsa-miR-6130, hsa-miR-6741-3p, hsa-miR-4316, hsa-miR-143-3p, hsa-miR-4328, hsa-miR-877-3p, hsa-miR-5692c, hsa-miR-3646, hsa-miR-511-5p, hsa-miR-93-3p, hsa-miR-875-5p, hsa-miR-513a-5p, hsa-miR-6739-3p, hsa-miR-4522, hsa-miR-4534, hsa-miR-921, hsa-miR-378i, hsa-miR-561-5p, hsa-miR-19b-3p, hsa-miR-148a-5p, hsa-miR-125b-5p, hsa-miR-6765-5p, hsa-miR-6748-5p, hsa-miR-8065,
hsa-miR-3923, hsa-miR-3973, hsa-miR-4652-5p, hsa-miR-548l, hsa-miR-483-3p, hsa-miR-4764-5p, hsa-miR-4741, hsa-miR-328-5p, hsa-miR-8059, hsa-miR-4653-3p, hsa-miR-2355-5p, hsa-miR-6784-5p, hsa-miR-335-3p, hsa-miR-637, hsa-miR-5703, hsa-miR-4680-3p, hsa-miR-4762-5p, hsa-miR-544b, hsa-miR-1303, hsa-miR-520d-3p, hsa-miR-548aa, hsa-miR-4286, hsa-miR-4524b-3p, hsa-miR-548ae-3p, hsa-miR-654-5p,
hsa-miR-302f, hsa-miR-4726-5p, hsa-miR-3190-5p, hsa-miR-6825-5p, hsa-miR-374c-3p, hsa-miR-8081, hsa-miR-6768-5p, hsa-miR-4251, hsa-miR-548ae-5p, hsa-miR-3943, hsa-miR-1250-3p, hsa-miR-26b-5p, hsa-miR-6792-3p, hsa-miR-4646-3p, hsa-miR-224-5p, hsa-miR-193b-5p, hsa-miR-769-3p, hsa-miR-3135b, hsa-miR-548d-3p, hsa-miR-27a-3p, hsa-miR-505-5p, hsa-miR-6731-5p, hsa-miR-873-3p, hsa-miR-6887-3p, hsa-miR-6074,
hsa-miR-1292-5p, hsa-let-7i-5p, hsa-miR-3912-5p, hsa-miR-30b-5p, hsa-miR-8074, hsa-miR-4498, hsa-miR-570-3p, hsa-miR-6829-3p, hsa-miR-6802-3p, hsa-miR-1227-3p, hsa-miR-4529-3p, hsa-miR-548ao-3p, hsa-miR-4450, hsa-miR-4448, hsa-miR-4797-5p, hsa-miR-3166, hsa-miR-5571-5p, hsa-miR-3689d, hsa-miR-5588-5p, hsa-miR-2117, hsa-miR-532-3p, hsa-miR-302e, hsa-miR-381-3p, hsa-miR-6794-5p, hsa-miR-6513-3p,
hsa-miR-548aw, hsa-miR-143-5p, hsa-miR-6873-3p, hsa-miR-5008-3p, hsa-miR-616-5p, hsa-miR-1245b-5p, hsa-miR-5579-5p, hsa-miR-6799-5p, hsa-miR-5689, hsa-miR-6516-5p, hsa-miR-8080, hsa-miR-15a-5p, hsa-miR-93-5p, hsa-miR-7855-5p, hsa-miR-4697-3p, hsa-miR-455-5p, hsa-miR-3621, hsa-miR-596, hsa-miR-6504-5p, hsa-miR-4720-3p, hsa-miR-5585-5p, hsa-miR-6890-3p, hsa-miR-4679, hsa-miR-1306-5p, hsa-miR-6812-3p,
hsa-miR-4642, hsa-miR-6124, hsa-miR-1238-3p, hsa-miR-593-5p, hsa-let-7a-5p, hsa-miR-6795-3p, hsa-miR-6876-3p, hsa-miR-6512-5p, hsa-miR-145-5p, hsa-miR-1908-5p, hsa-miR-202-5p, hsa-let-7f-1-3p, hsa-miR-3136-5p, hsa-miR-3972, hsa-miR-125b-2-3p, hsa-miR-520g-5p, hsa-miR-939-5p, hsa-miR-4270, hsa-miR-4802-3p, hsa-miR-634, hsa-miR-4796-3p, hsa-miR-378f, hsa-miR-6508-3p, hsa-miR-629-3p, hsa-miR-1228-3p,
hsa-miR-512-3p, hsa-miR-1289, hsa-miR-6134, hsa-miR-146a-3p, hsa-miR-3612, hsa-miR-6857-5p, hsa-miR-758-3p, hsa-miR-6756-5p, hsa-miR-103a-2-5p, hsa-miR-6845-5p, hsa-miR-583, hsa-miR-6746-5p, hsa-miR-6726-5p, hsa-miR-4451, hsa-miR-4750-3p, hsa-miR-942-5p, hsa-miR-200b-3p, hsa-miR-4509, hsa-miR-4255, hsa-miR-6894-3p, hsa-miR-1178-3p, hsa-miR-5192, hsa-miR-4700-3p, hsa-miR-505-3p, hsa-miR-1292-3p,
hsa-miR-938, hsa-miR-6884-3p, hsa-miR-3679-5p, hsa-miR-3675-5p, hsa-miR-4277, hsa-miR-1288-5p, hsa-miR-5591-3p, hsa-miR-425-5p, hsa-miR-548bb-3p, hsa-miR-1180-5p, hsa-miR-519c-5p, hsa-miR-889-3p, hsa-miR-181a-5p, hsa-miR-133a-5p, hsa-miR-1207-3p, hsa-miR-369-3p, hsa-miR-548am-3p, hsa-miR-218-5p, hsa-miR-1266-5p, hsa-miR-7-2-3p, hsa-miR-197-5p, hsa-miR-124-3p, hsa-miR-4732-3p, hsa-miR-648, hsa-miR-4432,
hsa-miR-1236-3p, hsa-miR-7151-5p, hsa-miR-1260a, hsa-miR-4709-3p, hsa-miR-331-3p, hsa-miR-4665-5p, hsa-miR-548ak, hsa-miR-216b-5p, hsa-miR-126-3p, hsa-miR-6827-5p, hsa-miR-664b-3p, hsa-miR-4456, hsa-miR-609, hsa-miR-128-2-5p, hsa-miR-4519, hsa-miR-4507, hsa-miR-92a-1-5p, hsa-miR-4717-3p, hsa-miR-564, hsa-miR-7853-5p, hsa-miR-29a-5p, hsa-miR-8073, hsa-miR-6781-3p, hsa-miR-3960, hsa-miR-32-3p,
hsa-miR-4685-5p, hsa-miR-4267, hsa-miR-6769a-5p, hsa-miR-548az-5p, hsa-miR-4707-5p, hsa-miR-326, hsa-miR-16-1-3p, hsa-miR-5001-3p, hsa-miR-4705, hsa-miR-3180, hsa-miR-4722-5p, hsa-miR-1261, hsa-miR-4721, hsa-miR-4755-5p, hsa-miR-6740-3p, hsa-miR-208b-3p, hsa-miR-31-3p, hsa-miR-4793-5p, hsa-miR-2682-3p, hsa-miR-30d-5p, hsa-miR-497-5p, hsa-miR-4467, hsa-miR-100-3p, hsa-miR-8072, hsa-miR-5588-3p,
hsa-miR-4528, hsa-miR-107, hsa-miR-6090, hsa-miR-4308, hsa-miR-7110-3p, hsa-miR-4716-3p, hsa-miR-148b-3p, hsa-miR-6733-5p, hsa-miR-6128, hsa-miR-1305, hsa-miR-550b-2-5p, hsa-miR-142-5p, hsa-miR-520d-5p, hsa-miR-4758-3p, hsa-miR-4685-3p, hsa-miR-21-3p, hsa-miR-6841-3p, hsa-miR-7113-5p, hsa-miR-186-3p, hsa-miR-6885-5p, hsa-let-7g-5p, hsa-miR-28-5p, hsa-miR-367-5p, hsa-miR-6855-5p, hsa-miR-4477b,
hsa-miR-5196-5p, hsa-miR-338-5p, hsa-miR-4433a-3p, hsa-miR-4324, hsa-miR-874-3p, hsa-miR-450b-3p, hsa-miR-6511a-3p, hsa-miR-200b-5p, hsa-miR-489-3p, hsa-miR-6846-3p, hsa-miR-4634, hsa-miR-888-5p, hsa-miR-510-5p, hsa-miR-1225-3p, hsa-miR-18a-3p, hsa-miR-5194, hsa-miR-5091, hsa-miR-650, hsa-miR-151a-3p, hsa-miR-4472, hsa-miR-203a-5p, hsa-miR-320c, hsa-miR-1257, hsa-miR-876-5p, hsa-miR-4524a-5p,
hsa-miR-548i, hsa-miR-8089, hsa-miR-933, hsa-miR-624-3p, hsa-miR-6779-3p, hsa-miR-4692, hsa-miR-518c-3p, hsa-miR-4794, hsa-miR-6800-3p, hsa-miR-4436b-5p, hsa-miR-4289, hsa-miR-96-5p, hsa-miR-4670-5p, hsa-miR-301a-5p, hsa-miR-4799-3p, hsa-miR-766-5p, hsa-miR-526a-5p, hsa-miR-1273h-5p, hsa-miR-1178-5p, hsa-miR-181b-2-3p, hsa-miR-548ac, hsa-miR-518c-5p, hsa-miR-3976, hsa-miR-4734, hsa-miR-548aj-5p,
hsa-miR-744-3p, hsa-miR-122-5p, hsa-miR-544a, hsa-miR-362-5p, hsa-miR-548f-5p, hsa-miR-6821-3p, hsa-miR-579-3p, hsa-miR-7974, hsa-miR-6814-5p, hsa-miR-5684, hsa-miR-6838-3p, hsa-miR-340-5p, hsa-miR-6780a-3p, hsa-miR-1197, hsa-miR-6833-5p, hsa-miR-138-1-3p, hsa-miR-766-3p, hsa-miR-548e-3p, hsa-miR-4654, hsa-miR-1185-1-3p, hsa-miR-498-5p, hsa-miR-4655-3p, hsa-miR-623, hsa-miR-4688, hsa-miR-106b-5p,
hsa-miR-6165, hsa-miR-6818-3p, hsa-miR-605-3p, hsa-miR-7157-5p, hsa-miR-520c-5p, hsa-miR-4482-3p, hsa-miR-376a-3p, hsa-miR-638, hsa-miR-519c-3p, hsa-miR-6739-5p, hsa-miR-4306, hsa-miR-6758-5p, hsa-miR-1182, hsa-miR-892b, hsa-miR-5680, hsa-miR-6837-3p, hsa-miR-4738-3p, hsa-miR-519b-3p, hsa-miR-203b-5p, hsa-miR-20a-5p, hsa-miR-548ao-5p, hsa-miR-5196-3p, hsa-miR-130b-5p, hsa-miR-6500-3p, hsa-miR-329-5p,
hsa-miR-7155-3p, hsa-miR-6774-5p, hsa-miR-301a-3p, hsa-miR-6081, hsa-miR-5197-5p, hsa-miR-4716-5p, hsa-miR-7111-5p, hsa-miR-130a-5p, hsa-miR-20b-3p, hsa-miR-4680-5p, hsa-miR-4704-5p, hsa-miR-450b-5p, hsa-miR-3938, hsa-miR-4763-3p, hsa-miR-548p, hsa-miR-3650, hsa-miR-4520-2-3p, hsa-miR-212-5p, hsa-miR-1183, hsa-miR-2116-3p, hsa-miR-5004-3p, hsa-miR-98-5p, hsa-miR-518e-5p, hsa-miR-5010-5p, hsa-miR-509-5p,
hsa-miR-6842-5p, hsa-miR-6511b-3p, hsa-let-7g-3p, hsa-miR-3192-5p, hsa-miR-6509-3p, hsa-miR-1268b, hsa-miR-324-5p, hsa-miR-34a-3p, hsa-miR-4290, hsa-miR-4529-5p, hsa-let-7f-2-3p, hsa-miR-7114-5p, hsa-miR-423-3p, hsa-miR-4762-3p, hsa-miR-8071, hsa-miR-508-5p, hsa-miR-23b-5p, hsa-miR-3152-5p, hsa-miR-605-5p, hsa-miR-1976, hsa-miR-543, hsa-miR-548e-5p, hsa-miR-5008-5p, hsa-miR-10b-5p, hsa-miR-296-3p,
hsa-miR-652-5p, hsa-miR-655-3p, hsa-miR-6844, hsa-miR-8055, hsa-miR-3934-5p, hsa-miR-4443, hsa-miR-125a-3p, hsa-miR-223-3p, hsa-miR-15b-5p, hsa-miR-365a-3p, hsa-miR-6786-3p, hsa-miR-6736-3p, hsa-miR-6732-3p, hsa-miR-571, hsa-miR-3135a, hsa-miR-675-3p, hsa-miR-7106-3p, hsa-miR-6504-3p, hsa-miR-452-5p, hsa-miR-6807-3p, hsa-miR-4283, hsa-miR-200c-5p, hsa-miR-548x-5p, hsa-miR-664a-5p, hsa-miR-6866-3p,
hsa-miR-27b-5p, hsa-miR-603, hsa-miR-323a-5p, hsa-miR-23a-5p, hsa-miR-1-3p, hsa-miR-3688-3p, hsa-miR-885-5p, hsa-miR-7851-3p, hsa-miR-6731-3p, hsa-miR-342-3p, hsa-miR-466, hsa-miR-519d-5p, hsa-miR-5587-5p, hsa-miR-3129-3p, hsa-miR-4476, hsa-miR-4766-5p, hsa-miR-3190-3p, hsa-miR-3065-3p, hsa-miR-4689, hsa-miR-4645-5p, hsa-miR-5189-3p, hsa-miR-6721-5p, hsa-miR-5000-3p, hsa-miR-4531, hsa-miR-221-5p,
hsa-miR-4695-3p, hsa-miR-301b-5p, hsa-miR-548f-3p, hsa-miR-632, hsa-miR-3660, hsa-miR-140-5p, hsa-miR-6807-5p, hsa-miR-4322, hsa-miR-3606-3p, hsa-miR-1287-5p, hsa-miR-4715-5p, hsa-miR-4755-3p, hsa-let-7d-5p, hsa-miR-6770-5p, hsa-miR-6784-3p, hsa-miR-3616-5p, hsa-miR-892a, hsa-miR-3937, hsa-miR-3658, hsa-miR-3143, hsa-miR-548y, hsa-miR-4481, hsa-miR-6512-3p, hsa-miR-3120-3p, hsa-miR-518b,
hsa-miR-8086, hsa-miR-330-3p, hsa-miR-548av-3p, hsa-miR-1252-3p, hsa-miR-4699-3p, hsa-miR-5681b, hsa-miR-548t-3p, hsa-miR-6133, hsa-miR-185-3p, hsa-miR-4638-3p, hsa-miR-449a, hsa-miR-548n, hsa-miR-518f-5p, hsa-miR-4275, hsa-miR-371a-5p, hsa-miR-1296-3p, hsa-miR-7703, hsa-miR-224-3p, hsa-miR-4302, hsa-miR-6832-3p, hsa-miR-6857-3p, hsa-miR-8068, hsa-miR-4802-5p, hsa-miR-4478, hsa-miR-5699-3p,
hsa-miR-1294, hsa-miR-4723-3p, hsa-miR-548a-5p, hsa-miR-181c-5p, hsa-miR-1224-3p, hsa-miR-3915, hsa-miR-320b, hsa-miR-5004-5p, hsa-miR-608, hsa-miR-548d-5p, hsa-miR-6808-5p, hsa-miR-639, hsa-miR-619-3p, hsa-miR-7854-3p, hsa-miR-18b-3p, hsa-miR-6514-3p, hsa-miR-6796-5p, hsa-miR-4513, hsa-miR-3144-5p, hsa-miR-381-5p, hsa-miR-346, hsa-miR-6889-5p, hsa-miR-3177-3p, hsa-miR-888-3p, hsa-miR-6892-3p,
hsa-miR-6840-5p, hsa-miR-6882-3p, hsa-miR-548ax, hsa-miR-10a-3p, hsa-miR-4261, hsa-miR-3195, hsa-miR-4789-5p, hsa-miR-3153, hsa-miR-1972, hsa-miR-2116-5p, hsa-miR-3065-5p, hsa-miR-1252-5p, hsa-miR-6885-3p, hsa-miR-127-5p, hsa-miR-6515-3p, hsa-miR-24-2-5p, hsa-miR-325, hsa-miR-4482-5p, hsa-miR-6817-3p, hsa-miR-6506-5p, hsa-miR-548ab, hsa-miR-6868-3p, hsa-miR-376b-3p, hsa-miR-1343-3p, hsa-miR-6783-3p,
hsa-miR-4639-5p, hsa-miR-890, hsa-miR-6072, hsa-miR-891a-3p, hsa-miR-3679-3p, hsa-miR-18b-5p, hsa-miR-33b-3p, hsa-miR-1266-3p, hsa-miR-7843-3p, hsa-miR-491-3p, hsa-miR-4650-3p, hsa-miR-6743-3p, hsa-miR-7151-3p, hsa-miR-6839-3p, hsa-miR-3154, hsa-miR-4298, hsa-miR-92a-3p, hsa-miR-8067, hsa-miR-25-5p, hsa-miR-1271-5p, hsa-miR-3689c, hsa-miR-496, hsa-miR-3689b-5p, hsa-miR-4433b-3p, hsa-miR-513b-3p,
hsa-miR-409-3p, hsa-miR-4659a-3p, hsa-miR-6878-5p, hsa-miR-4707-3p, hsa-miR-4769-5p, hsa-miR-30a-5p, hsa-miR-6760-3p, hsa-miR-6891-3p, hsa-miR-3678-3p, hsa-miR-4649-3p, hsa-miR-3667-5p, hsa-miR-4735-5p, hsa-miR-335-5p, hsa-miR-644a, hsa-miR-3157-3p, hsa-miR-4743-5p, hsa-miR-4284, hsa-miR-6086, hsa-miR-4784, hsa-miR-6809-3p, hsa-miR-4700-5p, hsa-miR-590-5p, hsa-miR-5582-5p, hsa-miR-3074-3p, hsa-miR-580-5p,
hsa-miR-8084, hsa-miR-1286, hsa-miR-5580-5p, hsa-miR-3119, hsa-miR-4460, hsa-miR-7109-3p, hsa-miR-190a-5p, hsa-miR-759, hsa-miR-6737-5p, hsa-miR-497-3p, hsa-miR-4296, hsa-miR-4457, hsa-miR-6754-3p, hsa-miR-577, hsa-miR-6791-3p, hsa-miR-582-5p, hsa-miR-6765-3p, hsa-miR-6871-3p, hsa-miR-4252, hsa-miR-26a-2-3p, hsa-miR-5579-3p, hsa-miR-410-5p, hsa-miR-183-5p, hsa-miR-4728-3p, hsa-miR-642a-5p,
hsa-miR-6810-3p, hsa-miR-300, hsa-let-7b-5p, hsa-miR-3680-3p, hsa-miR-380-3p, hsa-miR-6766-5p, hsa-miR-9500, hsa-miR-5088-5p, hsa-miR-3122, hsa-miR-4714-5p, hsa-miR-134-5p, hsa-miR-597-5p, hsa-miR-4520-5p, hsa-miR-4512, hsa-miR-4433b-5p, hsa-miR-520c-3p, hsa-miR-450a-2-3p, hsa-miR-3912-3p, hsa-miR-520b-3p, hsa-miR-6846-5p, hsa-miR-593-3p, hsa-miR-2053, hsa-miR-193b-3p, hsa-miR-943, hsa-miR-4733-3p,
hsa-miR-4632-3p, hsa-miR-371b-3p, hsa-miR-361-3p, hsa-miR-4524a-3p, hsa-miR-196b-5p, hsa-miR-4646-5p, hsa-miR-6780b-3p, hsa-miR-1255b-5p, hsa-miR-4533, hsa-miR-500b-3p, hsa-miR-454-5p, hsa-miR-6856-5p, hsa-miR-524-3p, hsa-miR-7515, hsa-miR-197-3p, hsa-miR-4640-5p, hsa-miR-567, hsa-miR-1298-5p, hsa-miR-192-3p, hsa-miR-6779-5p, hsa-miR-6859-5p, hsa-miR-3179, hsa-miR-211-5p, hsa-miR-607, hsa-miR-4782-3p,
hsa-miR-548az-3p, hsa-miR-30b-3p, hsa-miR-4770, hsa-miR-7152-3p, hsa-miR-6809-5p, hsa-miR-7977, hsa-miR-130a-3p, hsa-miR-513a-3p, hsa-miR-3191-5p, hsa-miR-576-5p, hsa-miR-3928-3p, hsa-miR-558, hsa-miR-1247-3p, hsa-miR-4781-3p, hsa-miR-548o-5p, hsa-miR-95-5p, hsa-miR-92a-2-5p, hsa-miR-6126, hsa-miR-4728-5p, hsa-miR-6797-5p, hsa-miR-6787-5p, hsa-miR-519d-3p, hsa-miR-2114-5p, hsa-miR-4259, hsa-miR-2113,
hsa-miR-370-5p, hsa-miR-30c-2-3p, hsa-miR-3189-3p, hsa-miR-374a-5p, hsa-miR-3924, hsa-miR-1295b-5p, hsa-miR-585-3p, hsa-miR-6780b-5p, hsa-miR-4693-5p, hsa-miR-124-5p, hsa-miR-586, hsa-miR-3123, hsa-miR-184, hsa-miR-299-3p, hsa-miR-1269a, hsa-miR-3691-5p, hsa-miR-4323, hsa-miR-3173-3p, hsa-miR-6718-5p, hsa-miR-761, hsa-miR-3189-5p, hsa-miR-3614-5p, hsa-miR-3180-3p, hsa-miR-3677-3p, hsa-miR-3685,
hsa-miR-4725-5p, hsa-miR-5681a, hsa-miR-940, hsa-miR-4539, hsa-miR-4740-3p, hsa-miR-618, hsa-miR-3913-5p, hsa-miR-6792-5p, hsa-miR-1227-5p, hsa-miR-3689f, hsa-miR-4493, hsa-miR-4778-3p, hsa-miR-6132, hsa-miR-6075, hsa-miR-6858-5p, hsa-miR-128-1-5p, hsa-miR-6785-5p, hsa-miR-383-5p, hsa-miR-154-3p, hsa-miR-6819-5p, hsa-miR-135a-5p, hsa-miR-6860, hsa-miR-548k, hsa-miR-1915-3p, hsa-miR-573,
hsa-miR-4505, hsa-miR-4779, hsa-miR-651-5p, hsa-miR-892c-3p, hsa-miR-6763-3p, hsa-miR-4693-3p, hsa-miR-141-3p, hsa-miR-4695-5p, hsa-miR-6836-3p, hsa-miR-3692-3p, hsa-miR-4423-5p, hsa-miR-3663-5p, hsa-miR-5584-3p, hsa-miR-3121-5p, hsa-miR-6851-5p, hsa-miR-1245a, hsa-miR-3163, hsa-miR-137-3p, hsa-miR-208b-5p, hsa-miR-5191, hsa-miR-1269b, hsa-miR-4672, hsa-miR-454-3p, hsa-miR-769-5p, hsa-miR-4729,
hsa-miR-449b-5p, hsa-miR-646, hsa-miR-4325, hsa-miR-548ad-5p, hsa-miR-640, hsa-miR-5003-5p, hsa-miR-3180-5p, hsa-miR-3139, hsa-miR-450a-1-3p, hsa-miR-548z, hsa-miR-6820-3p, hsa-miR-345-3p, hsa-miR-3170, hsa-miR-136-5p, hsa-miR-6073, hsa-miR-6858-3p, hsa-miR-5572, hsa-miR-1238-5p, hsa-miR-6778-5p, hsa-miR-4719, hsa-miR-4666a-3p, hsa-miR-365b-3p, hsa-miR-4737, hsa-miR-92b-5p, hsa-miR-3667-3p,
hsa-miR-718, hsa-miR-3164, hsa-miR-376c-3p, hsa-miR-3978, hsa-miR-5000-5p, hsa-miR-27a-5p, hsa-miR-4292, hsa-miR-133a-3p, hsa-miR-6502-3p, hsa-miR-378g, hsa-miR-8064, hsa-miR-4287, hsa-miR-2054, hsa-miR-122b-5p, hsa-miR-4438, hsa-miR-6715b-3p, hsa-miR-487b-3p, hsa-miR-3941, hsa-miR-557, hsa-miR-20a-3p, hsa-miR-6782-5p, hsa-miR-5010-3p, hsa-miR-323b-5p, hsa-miR-371b-5p, hsa-miR-1279,
hsa-miR-6895-5p, hsa-miR-3178, hsa-miR-6888-5p, hsa-miR-518e-3p, hsa-miR-185-5p, hsa-miR-5011-5p, hsa-miR-6873-5p, hsa-miR-1296-5p, hsa-miR-4723-5p, hsa-miR-7155-5p, hsa-miR-770-5p, hsa-miR-217-5p, hsa-miR-6129, hsa-miR-4713-5p, hsa-miR-6510-3p, hsa-miR-4725-3p, hsa-miR-4309, hsa-miR-5697, hsa-miR-211-3p, hsa-miR-519e-3p, hsa-miR-6513-5p, hsa-miR-548ah-3p, hsa-miR-3197, hsa-miR-4454, hsa-miR-3161,
hsa-miR-4471, hsa-miR-6727-3p, hsa-miR-5699-5p, hsa-miR-6884-5p, hsa-miR-1914-5p, hsa-miR-503-3p, hsa-miR-6803-5p, hsa-miR-8063, hsa-miR-556-3p, hsa-miR-3929, hsa-miR-6515-5p, hsa-miR-3176, hsa-miR-186-5p, hsa-miR-4713-3p, hsa-miR-664a-3p, hsa-let-7e-5p, hsa-miR-6747-5p, hsa-miR-8077, hsa-miR-105-5p, hsa-miR-4269, hsa-miR-6732-5p, hsa-miR-6131, hsa-miR-193a-3p, hsa-miR-19b-1-5p, hsa-miR-4677-3p,
hsa-miR-3127-5p, hsa-miR-4468, hsa-miR-4710, hsa-miR-194-5p, hsa-miR-371a-3p, hsa-miR-191-3p, hsa-miR-4720-5p, hsa-miR-6791-5p, hsa-miR-935, hsa-miR-6877-5p, hsa-miR-6864-3p, hsa-miR-523-5p, hsa-miR-6852-5p, hsa-miR-4736, hsa-miR-4756-3p, hsa-miR-4752, hsa-miR-625-3p, hsa-miR-1307-3p, hsa-miR-4518, hsa-miR-647, hsa-miR-1268a, hsa-miR-3177-5p, hsa-miR-4727-5p, hsa-miR-363-3p, hsa-miR-939-3p,
hsa-miR-16-5p, hsa-miR-4753-5p, hsa-miR-3151-3p, hsa-miR-3689a-3p, hsa-miR-671-5p, hsa-miR-3671, hsa-miR-198, hsa-miR-6880-5p, hsa-miR-4673, hsa-miR-4279, hsa-miR-4804-5p, hsa-miR-297, hsa-miR-5009-5p, hsa-miR-541-5p, hsa-miR-2392, hsa-miR-3165, hsa-miR-377-3p, hsa-miR-6876-5p, hsa-miR-6796-3p, hsa-miR-106b-3p, hsa-miR-3201, hsa-miR-4310, hsa-miR-3158-3p, hsa-miR-28-3p, hsa-miR-1295b-3p,
hsa-miR-1271-3p, hsa-miR-4739, hsa-miR-4701-3p, hsa-miR-548w, hsa-miR-4701-5p, hsa-miR-483-5p, hsa-miR-4452, hsa-miR-6822-5p, hsa-miR-4643, hsa-miR-590-3p, hsa-miR-4678, hsa-miR-34c-3p, hsa-miR-4772-3p, hsa-miR-4492, hsa-miR-29b-1-5p, hsa-miR-4489, hsa-miR-499a-3p, hsa-miR-6505-5p, hsa-miR-22-5p, hsa-miR-4711-3p, hsa-miR-4486, hsa-miR-299-5p, hsa-miR-106a-3p, hsa-miR-3150b-3p, hsa-miR-548at-3p
